Set: Gastroparesis
Species: Homo sapiens
Database: Harmonizome dataset HuGE Navigator Gene-Phenotype Associations
Set type: phenotype
Association: gene-phenotype associations by automated GWAS curation
Measurement: genetic association by text-mining

Genes (12):
ABCB1, ADRA1A, ADRA1B, ADRA1D, ATF1, CYP2D6, DRD2, KCNE1, KCNE2, KCNH2, KCNQ1, SEMA3E
